# zip-2 (Transcription factor zip-2)

Organism: Caenorhabditis elegans
Source: TFLink, small- and large-scale evidence

Targets (136):
abce-1, apb-1, atp-1, bre-4, cap-2, cct-1, cct-8, cdc-48.1, cebp-1, ceh-38, cgp-1, cox-5A, cox-6B, crn-2, ctf-4, ctr-9, cyc-2.1, cyp-14A5, ddp-1, dnsn-1, ears-2, eef-1A.1, eef-1G, eif-3.C, eif-6,
ekl-4, erfa-1, fbxa-128, fbxa-3, fbxa-37, fbxa-50, fbxa-59, fbxa-63, fbxa-79, fbxa-82, fbxb-58, fbxb-85, fbxc-19, fbxc-58, gad-1, gmps-1, gpap-1, haf-3, hat-1, hex-3, his-1, his-3, his-48, hsp-110, hsp-60,
hsr-9, ifet-1, iff-2, ins-39, ints-4, irg-2, larp-1, lec-12, lin-54, malt-1, mcrs-1, mdt-19, mig-5, mog-4, mpc-2, mrpl-28, mrps-28, mtcu-2, nas-10, nfx-1, nhr-232, nhr-58, nipi-3, nspc-17, ntl-11,
pars-1, pbs-2, pck-2, pcn-1, pde-12, pdhk-2, pgp-5, pgp-6, plrg-1, pqn-39, puf-9, rad-50, rfc-4, rop-1, rpb-11, rpc-1, rpl-12, rpl-15, rpl-18A, rpl-31, rpl-35, rpl-7A, rpn-3, rps-12, rps-13,
rps-19, rps-20, rps-3A, sars-1, scc-2, sco-1, sec-15, serp-1.1, set-21, ska-3, sor-3, spcs-3, spds-1, sqd-1, srw-86, srx-5, tac-1, tag-124, tasp-1, tba-2, tent-5, ttc-7, ubq-1, ugt-24, ugt-26,
ugt-29, ugt-31, ugt-48, vig-1, vpat-1, vps-4, wip-1, wwp-1, zip-2, zip-9, znf-598
